Organism: Sus scrofa
Source: Gene Ontology annotations
Aspect: biological process
Evidence codes: IBA biological aspect of ancestor; IEA electronic annotation

Genes annotated directly (1):
- TMEM35A (transmembrane protein 35A): involved in, IBA; IEA

Genes annotated directly: involved in, IEA (9):
CACHD1 MAP1A RANGRF RIC3 SNX33 STX4 TM2D3 TNF TYROBP

GO term: positive regulation of protein localization to cell surface
Any process that activates or increases the frequency, rate or extent of protein localization to the cell surface.
Identifier: GO:2000010
Synonyms: positive regulation of protein localisation at cell surface; positive regulation of protein localization at cell surface
Parent terms: is a positive regulation of protein localization; is a regulation of protein localization to cell surface
Regulates: positively regulates protein localization to cell surface
